Relations of Homo sapiens HCRTR2 in MSigDB transcription factor motif sets, through Pathway Commons

HCRTR2 has its expression controlled by ATF2; ATF6; FOXA1; FOXO4; JUN; LEF1; LMO2; MAZ; MEIS1; TCF3; XBP1.